Gene list: HP_RETINAL_VENOUS_OCCLUSION
Species: Homo sapiens
Database: MSigDB 2026.2.Hs, Human Phenotype Ontology
Description: Retinal venous occlusion. Blockage of a retinal vein or venule, occurring typically at an arteriovenous crossing. Typically presenting with dilated veins, retinal hemorrhages and in some cases non-perfusion. [https://orcid.org/0000-0002-0736-9199]
Exact source: HP:0012636

Members (7):
- ADA2 (adenosine deaminase 2)
- CYP1B1 (cytochrome P450 family 1 subfamily B member 1)
- EFEMP1 (EGF-like fibulin extracellular matrix protein 1)
- F12 (coagulation factor XII)
- LOXL1 (lysyl oxidase like 1)
- MYOC (myocilin)
- SERPINC1 (serpin family C member 1)
